Organism: Homo sapiens
Source: Enrichr library GeDiPNet 2023
Set type: genes associated with a disease
Resource: http://gedipnet.bicnirrh.res.in/

Genes (11):
POMGNT2 POMT2 POMK DAG1 POMGNT1 FKRP GMPPB FKTN POMT1 CRPPA CRPPA-AS1

Gene set: Limb-Girdle Muscular Dystrophy-Dystroglycanopathy
